SOX4 (SRY-box transcription factor 4) (part 2 of 2)
Homo sapiens, TFLink, small- and large-scale evidence

Targets, continued:
NACC1, NACC2, NADK2, NAE1, NAGK, NAGLU, NAIF1, NANS, NAPA, NAPEPLD, NARF, NARS1, NARS2, NAV1, NAV2, NBAS, NBEA, NBEAL1, NBN, NBPF12, NBPF19, NCAM1, NCAM2, NCAPD2, NCAPG,
NCAPH, NCBP1, NCBP2, NCBP2AS2, NCBP3, NCK1, NCLN, NCOA1, NCOA2, NCOA3, NCOA5, NCOA7, NCOR2, NCSTN, NDC1, NDC80, NDE1, NDEL1, NDFIP2, NDOR1, NDRG1, NDST1, NDST3, NDUFA10, NDUFA11,
NDUFA12, NDUFA5, NDUFA7, NDUFA9, NDUFAB1, NDUFAF1, NDUFAF3, NDUFAF4, NDUFAF5, NDUFAF7, NDUFAF8, NDUFB1, NDUFB11, NDUFB3, NDUFB5, NDUFB6, NDUFB7, NDUFB9, NDUFC1, NDUFC2, NDUFC2-KCTD14, NDUFS2, NDUFS3, NDUFS5, NDUFS7,
NDUFV1, NDUFV2, NDUFV3, NEB, NECAB3, NECAP1, NECAP2, NECTIN2, NECTIN4, NEDD1, NEDD4, NEDD4L, NEDD8, NEDD8-MDP1, NEIL1, NEK4, NEK6, NEK9, NELFA, NELFB, NELFCD, NELFE, NELL1, NEMF, NEMP1,
NEMP2, NEO1, NET1, NEU1, NEURL2, NEURL4, NEUROD1, NFAT5, NFATC1, NFATC2IP, NFATC3, NFATC4, NFE2L2, NFIA, NFIB, NFIX, NFKB1, NFKBIA, NFKBIB, NFKBID, NFKBIE, NFKBIL1, NFKBIZ, NFRKB, NFX1,
NFXL1, NFYA, NFYB, NFYC, NHERF2, NHLH1, NHLRC1, NHLRC2, NHLRC3, NHP2, NHS, NHSL1, NIBAN2, NICN1, NIF3L1, NIN, NINJ1, NINL, NIP7, NIPAL2, NIPBL, NIT2, NKAIN1, NKAP, NKAPD1,
NKIRAS1, NKIRAS2, NKPD1, NKRF, NKTR, NKX3-1, NKX6-1, NLE1, NLGN1, NLK, NLN, NLRC5, NLRP1, NME1, NME2, NME6, NME7, NMNAT1, NMRAL1, NMT1, NNT, NOC2L, NOC3L, NOC4L, NOCT,
NOD1, NOL10, NOL11, NOL12, NOL3, NOL4, NOL4L, NOL6, NOL7, NOL8, NOL9, NOLC1, NONO, NOP16, NOP2, NOP53, NOP56, NOSIP, NOTCH1, NOTCH2NLA, NOVA2, NOX4, NOXA1, NOXO1, NPAS1,
NPAT, NPEPL1, NPHP3, NPLOC4, NPM1, NPM3, NPR3, NPRL3, NPTN, NPTX2, NPW, NPY1R, NQO1, NR1D1, NR1H2, NR1H3, NR2C1, NR2C2, NR2C2AP, NR2F1, NR2F2, NR3C1, NR4A2, NR6A1, NRAS,
NRDE2, NREP, NRG1, NRL, NRP1, NRP2, NRXN2, NSA2, NSD1, NSD3, NSFL1C, NSL1, NSMAF, NSMCE2, NSMCE4A, NSRP1, NSUN3, NSUN4, NSUN6, NT5C, NTAN1, NTAQ1, NTHL1, NTMT1, NTN4,
NUAK1, NUBP2, NUBPL, NUCB1, NUCKS1, NUDC, NUDCD1, NUDCD2, NUDCD3, NUDT10, NUDT17, NUDT18, NUDT4, NUDT4B, NUDT5, NUDT6, NUDT9, NUF2, NUFIP1, NUFIP2, NUMA1, NUMB, NUMBL, NUP133, NUP153,
NUP155, NUP160, NUP205, NUP37, NUP42, NUP54, NUP58, NUP62, NUP85, NUP88, NUS1, NUTF2, NVL, NXF1, NXN, NXPE3, NXT1, NXT2, OARD1, OASL, OAZ2, OAZ3, OBI1, OCEL1, OCIAD1,
OCLN, ODAD3, ODAD4, ODF2, ODR4, OFD1, OGA, OGDH, OGFOD2, OGFOD3, OGFRL1, OGT, OLFM2, OMG, OPA1, OPA3, OPHN1, OPN3, OR6Q1, ORC2, ORC3, ORC5, ORC6, ORMDL1, ORMDL3,
OS9, OSBP2, OSBPL10, OSBPL3, OSBPL5, OSBPL7, OSBPL8, OSGEP, OSGIN1, OSMR, OSR2, OSTC, OSTM1, OTUD3, OTUD4, OTUD7B, OTULIN, OVCA2, OXA1L, OXCT1, OXNAD1, OXR1, OXSR1, OXTR, P2RX7,
P3H3, P3H4, P4HA2, P4HB, PA2G4, PAAF1, PAAT, PABPC1, PABPC4, PABPN1, PACRG, PACRGL, PACS2, PACSIN1, PACSIN2, PAF1, PAFAH1B2, PAFAH1B3, PAFAH2, PAICS, PAIP1, PAIP2, PAK1, PAK4, PALB2,
PALLD, PALM2AKAP2, PAM, PANK1, PANK2, PANK4, PANX1, PAPSS2, PARD6A, PARK7, PARL, PARN, PARP1, PARP12, PARP16, PARP2, PARP3, PARP6, PARP8, PARP9, PARPBP, PARS2, PATL1, PATZ1, PAX5,
PAXBP1, PBK, PBLD, PBRM1, PBX1, PCBD2, PCBP1, PCBP2, PCBP4, PCCB, PCDH1, PCDH9, PCDHGB1, PCF11, PCGF1, PCGF3, PCID2, PCIF1, PCLAF, PCM1, PCNA, PCNP, PCNT, PCNX1, PCNX2,
PCNX3, PCNX4, PCSK4, PCSK5, PCSK7, PCYOX1, PCYT1A, PDAP1, PDCD11, PDCD1LG2, PDCD5, PDCD6, PDCD6IP, PDCL, PDE12, PDE3A, PDE3B, PDE4A, PDE4B, PDE4C, PDE4D, PDE5A, PDE6D, PDE7A, PDE7B,
PDE8A, PDGFC, PDGFD, PDGFRB, PDHX, PDIA3, PDIA4, PDIA5, PDK2, PDLIM3, PDLIM5, PDP2, PDPN, PDSS1, PDSS2, PDXDC1, PDXK, PEBP4, PECAM1, PEF1, PEG10, PELI1, PELP1, PEMT, PER1,
PES1, PET100, PET117, PEX1, PEX11B, PEX11G, PEX12, PEX13, PEX14, PEX16, PEX19, PEX2, PEX3, PFAS, PFDN4, PFDN5, PFDN6, PFKFB4, PFKM, PFN1, PFN2, PGAP2, PGBD1, PGBD2, PGBD4,
PGD, PGGT1B, PGK1, PGLS, PGM2L1, PGP, PGRMC1, PGS1, PHACTR4, PHB1, PHB2, PHC1, PHC2, PHETA1, PHF10, PHF12, PHF13, PHF20L1, PHF21A, PHF21B, PHF23, PHF5A, PHF6, PHF7, PHF8,
PHIP, PHKA2, PHLDA1, PHLDB1, PHLPP1, PHOSPHO2, PHRF1, PHTF1, PHTF2, PHYH, PHYHD1, PHYHIP, PI3, PI4KB, PIAS1, PIAS2, PIAS3, PIBF1, PICALM, PICK1, PIDD1, PIERCE1, PIERCE2, PIGB, PIGBOS1,
PIGF, PIGG, PIGK, PIGL, PIGM, PIGO, PIGP, PIGQ, PIGR, PIGS, PIGT, PIGU, PIGV, PIH1D1, PIH1D2, PIK3CA, PIK3CB, PIK3R1, PIK3R2, PIK3R3, PIK3R5, PIKFYVE, PIMREG, PIN4, PIP4K2B,
PIP4P1, PIP4P2, PIP5K1B, PIPOX, PITPNB, PITPNC1, PITPNM2, PITX1, PITX2, PIWIL2, PJA2, PJVK, PKD1L2, PKIA, PKIB, PKIG, PKM, PKN2, PKNOX1, PKP3, PLA2G15, PLA2G4B, PLA2G7, PLA2R1, PLAA,
PLAC9, PLAG1, PLAGL1, PLAGL2, PLAT, PLAU, PLAUR, PLCB1, PLCB4, PLCG1, PLCG2, PLD3, PLEC, PLEKHA3, PLEKHA4, PLEKHA5, PLEKHG1, PLEKHG2, PLEKHG4, PLEKHG5, PLEKHJ1, PLEKHM3, PLEKHO1, PLGRKT, PLK2,
PLK3, PLOD1, PLOD2, PLPP1, PLPP3, PLPP5, PLRG1, PLS3, PLSCR3, PLXDC1, PLXDC2, PLXNB1, PLXNB2, PLXND1, PMAIP1, PMEL, PMP22, PMPCB, PMS1, PMVK, PNCK, PNISR, PNKD, PNKP, PNN,
PNO1, PNPLA3, PNPLA4, PNPLA6, PNPLA7, PNPO, PNPT1, PNRC1, PNRC2, POC1A, POC1B, POC1B-GALNT4, POC5, PODN, POFUT1, POFUT2, POFUT3, POFUT4, POGK, POGLUT2, POGZ, POLA2, POLB, POLD3, POLD4,
POLDIP3, POLE3, POLE4, POLG, POLG2, POLH, POLL, POLQ, POLR1B, POLR1C, POLR1D, POLR1G, POLR1H, POLR2A, POLR2B, POLR2C, POLR2D, POLR2E, POLR2H, POLR2I, POLR2J, POLR2J3, POLR2K, POLR2M, POLR3A,
POLR3B, POLR3C, POLR3E, POLR3F, POM121, POMP, POMT1, POMT2, POP4, POP7, POPDC1, POPDC3, POU2F1, PPAN, PPCDC, PPCS, PPEF1, PPFIA4, PPHLN1, PPIA, PPID, PPIE, PPIG, PPIL3, PPIL4,
PPIP5K2, PPM1A, PPM1B, PPM1K, PPM1L, PPM1M, PPOX, PPP1CA, PPP1CC, PPP1R10, PPP1R11, PPP1R12A, PPP1R12B, PPP1R12C, PPP1R13L, PPP1R14B, PPP1R14D, PPP1R15A, PPP1R15B, PPP1R18, PPP1R2, PPP1R21, PPP1R35, PPP1R37, PPP1R3B,
PPP1R3C, PPP1R42, PPP1R8, PPP1R9B, PPP2CA, PPP2R1B, PPP2R3C, PPP2R5B, PPP2R5C, PPP3CB, PPP3R1, PPP4C, PPP4R1, PPP4R2, PPP4R3B, PPP5D1P, PPP6C, PPP6R1, PPP6R3, PPRC1, PPT1, PPTC7, PPWD1, PQBP1, PRADC1,
PRAF2, PRCC, PRDM1, PRDM10, PRDM11, PRDM15, PRDM16, PRDM4, PRDM8, PRDM9, PRDX1, PRDX2, PRDX4, PRDX5, PRELID2, PRELID3A, PREP, PREPL, PRH1, PRICKLE1, PRICKLE4, PRKAA2, PRKAB2, PRKAG1, PRKAG2,
PRKAR1A, PRKAR2B, PRKCE, PRKCI, PRKCQ, PRKCSH, PRKD3, PRKDC, PRKG2, PRKRA, PRKRIP1, PRMT1, PRMT2, PRMT5, PRMT6, PRMT7, PRMT9, PRND, PRODH2, PROKR1, PROKR2, PRORP, PROS1, PROSER1, PROSER3,
PRP4K, PRPF18, PRPF3, PRPF31, PRPF39, PRPF4, PRPF40A, PRPF40B, PRPF6, PRPF8, PRPSAP1, PRR11, PRR12, PRR14L, PRR15, PRR16, PRR3, PRR30, PRR4, PRR7, PRRC2A, PRRC2B, PRRC2C, PRRG2, PRRT2,
PRSS12, PRSS16, PRTG, PRUNE1, PRUNE2, PSCA, PSD, PSD3, PSEN1, PSENEN, PSIP1, PSMA1, PSMA2, PSMA7, PSMB1, PSMB3, PSMB4, PSMB5, PSMB6, PSMB7, PSMC1, PSMC2, PSMC3, PSMC3IP, PSMC4,
PSMC5, PSMC6, PSMD1, PSMD11, PSMD12, PSMD13, PSMD3, PSMD5, PSMD6, PSMD7, PSMD8, PSMD9, PSME2, PSME3, PSME3IP1, PSME4, PSMF1, PSMG3, PSMG4, PSPH, PSTK, PTBP1, PTBP3, PTCD1, PTCD2,
PTCD3, PTCH1, PTDSS2, PTEN, PTGER2, PTGER4, PTGES2, PTGES3, PTGFR, PTGFRN, PTGR1, PTGR2, PTGS1, PTGS2, PTH2R, PTHLH, PTK2, PTMA, PTN, PTOV1, PTP4A2, PTPA, PTPN1, PTPN13, PTPN14,
PTPN21, PTPN9, PTPRA, PTPRE, PTPRG, PTPRH, PTPRK, PTPRM, PTPRN, PTPRO, PTPRS, PTPRU, PTRH2, PTRHD1, PTTG1IP, PUF60, PUM1, PUM2, PUM3, PUS1, PUS10, PUS7L, PUSL1, PWWP2A, PWWP3A,
PWWP3B, PXDC1, PXDNL, PXK, PXN, PXT1, PYCR1, PYCR3, PYGO2, PYM1, PYURF, QARS1, QDPR, QKI, QPCTL, QRICH1, QRSL1, QSOX1, QTRT1, QTRT2, R3HCC1, R3HDM2, RAB11A, RAB11FIP3, RAB11FIP4,
RAB11FIP5, RAB12, RAB13, RAB1A, RAB1B, RAB22A, RAB25, RAB26, RAB27A, RAB2A, RAB2B, RAB30, RAB33B, RAB34, RAB38, RAB39A, RAB3D, RAB3GAP1, RAB3GAP2, RAB4A, RAB5A, RAB5B, RAB5C, RAB5IF, RAB6A,
RAB7A, RAB7B, RAB8B, RABAC1, RABEPK, RABGAP1L, RABGGTA, RABGGTB, RABL3, RAC1, RACGAP1, RACK1, RAD1, RAD18, RAD21, RAD23A, RAD23B, RAD50, RAD51, RAD51AP1, RAD51B, RAD51C, RAD52, RAD54L, RAD9B,
RADIL, RAE1, RAET1E, RAF1, RAG1, RAI2, RALB, RALBP1, RALGDS, RALY, RAN, RANBP1, RANBP10, RANBP2, RANBP3, RANBP6, RANBP9, RANGAP1, RAP1A, RAP1B, RAP1GDS1, RAP2A, RAP2B, RAPGEF1, RAPGEF2,
RAPGEF3, RAPGEF5, RAPGEF6, RAPGEFL1, RARA, RARS1, RARS2, RASA1, RASA2, RASAL2, RASGRF1, RASL11A, RASSF4, RASSF6, RASSF8, RASSF9, RAVER1, RAVER2, RBBP4, RBBP5, RBBP6, RBBP8, RBBP8NL, RBBP9, RBFOX2,
RBIS, RBKS, RBL1, RBL2, RBM10, RBM12B, RBM15, RBM15B, RBM20, RBM23, RBM25, RBM26, RBM27, RBM28, RBM3, RBM34, RBM39, RBM4, RBM41, RBM42, RBM48, RBM4B, RBM5, RBM6, RBM7,
RBM8A, RBMS1, RBMS3, RBMX, RBMX2, RBP1, RBPJ, RBPMS, RBSN, RBX1, RC3H2, RCAN1, RCAN2, RCBTB2, RCC1, RCC1L, RCC2, RCCD1, RCE1, RCHY1, RCN3, RCOR1, RCOR2, RCOR3, RDH10,
RDH11, RDH14, RDH5, RECQL, REEP6, REPIN1, RER1, RERE, RERG, RESF1, REST, RETREG1, RETREG2, RETREG3, RETSAT, REV3L, REX1BD, REXO1, REXO4, RFC1, RFC3, RFC4, RFESD, RFFL, RFT1,
RFWD3, RFX1, RFX2, RFX3, RFX5, RFX7, RFXANK, RGL1, RGL2, RGS12, RGS20, RGS5, RGS6, RGS9, RGS9BP, RHBDD1, RHBDD3, RHBDF2, RHCE, RHOA, RHOB, RHOBTB1, RHOBTB2, RHOBTB3, RHOC,
RHOF, RHOG, RHOJ, RHOT1, RHOT2, RIC8A, RIC8B, RIF1, RIIAD1, RILP, RILPL1, RIMS1, RIN1, RINT1, RIOK1, RIOK3, RIOX2, RIT1, RITA1, RLF, RMDN1, RMDN3, RMI1, RMND1, RMP64,
RNASE1, RNASE11, RNASE4, RNASEH2B, RNASEK, RNASEK-C17orf49, RND2, RND3, RNF10, RNF103, RNF114, RNF115, RNF121, RNF123, RNF135, RNF141, RNF145, RNF146, RNF149, RNF152, RNF157, RNF166, RNF167, RNF168, RNF17,
RNF185, RNF187, RNF19A, RNF19B, RNF2, RNF214, RNF216, RNF220, RNF223, RNF24, RNF31, RNF34, RNF38, RNF43, RNF44, RNF5, RNF6, RNF8, RNFT2, RNPEP, RNPS1, RO60, ROBO4, ROCK1, ROCK2,
ROR1, ROR2, RP2, RP9, RPAIN, RPAP2, RPF1, RPGRIP1L, RPH3AL, RPIA, RPL10, RPL10A, RPL11, RPL12, RPL13, RPL13A, RPL15, RPL17, RPL17-C18orf32, RPL18, RPL18A, RPL19, RPL21, RPL22, RPL22L1,
RPL23, RPL23A, RPL24, RPL26, RPL26L1, RPL27, RPL27A, RPL29, RPL3, RPL31, RPL32, RPL34, RPL35A, RPL36, RPL36A, RPL36A-HNRNPH2, RPL37, RPL37A, RPL38, RPL39, RPL41, RPL5, RPL6, RPL7, RPL7A,
RPL7L1, RPL8, RPL9, RPLP0, RPLP1, RPLP2, RPN1, RPN2, RPP21, RPRD1B, RPRD2, RPRML, RPS11, RPS12, RPS13, RPS14, RPS15, RPS15A, RPS16, RPS17, RPS18, RPS19, RPS19BP1, RPS20, RPS21,
RPS23, RPS25, RPS26, RPS27, RPS27A, RPS27L, RPS28, RPS29, RPS3, RPS3A, RPS4X, RPS4Y1, RPS5, RPS6, RPS6KA2, RPS6KB1, RPS6KB2, RPS7, RPS8, RPS9, RPSA, RPTOR, RPUSD4, RRAGA, RRAGB,
RRAS, RRAS2, RRM1, RRM2, RRN3, RRP1, RRP15, RRP1B, RRP36, RRP7A, RRP8, RRP9, RRS1, RSAD1, RSBN1, RSBN1L, RSF1, RSL1D1, RSL24D1, RSPH3, RSPRY1, RSRC1, RSRC2, RSRP1, RTBDN,
RTEL1, RTEL1-TNFRSF6B, RTF2, RTKN, RTL1, RTN4, RTN4IP1, RTRAF, RTTN, RUFY1, RUFY2, RUFY3, RUMY1, RUNDC3B, RUNX1, RUNX1T1, RUSC1, RUSF1, RUVBL1, RUVBL2, RWDD1, RWDD2B, RWDD3, RXFP3, RXRA,
RXRB, RYK, S100A1, S100A10, S100A11, S100A12, S100A13, S100A16, S100A2, S100A3, S100A4, S100PBP, S1PR1, SAAL1, SAC3D1, SACK1A, SACM1L, SAE1, SAFB, SAFB2, SAMD14, SAMD4A, SAMD4B, SAMTOR, SANBR,
SAP18, SAP30, SAR1A, SAR1B, SARAF, SARS2, SART1, SASH1, SASS6, SAXO1, SAXO5, SBF2, SBK1, SBNO1, SCAF1, SCAF11, SCAF4, SCAF8, SCAMP1, SCAMP3, SCAMP4, SCAMP5, SCAND1, SCAP, SCARB1,
SCD, SCFD1, SCFD2, SCG2, SCG3, SCGN, SCMH1, SCML2, SCN1B, SCNM1, SCOC, SCP2, SCRIB, SCRN2, SCYL1, SCYL2, SCYL3, SDAD1, SDC2, SDC4, SDCBP2, SDCCAG8, SDE2, SDF2, SDHAF2,
SDHAF3, SDHB, SDK1, SDK2, SDR39U1, SDR42E1, SDSL, SEC11A, SEC11C, SEC13, SEC14L1, SEC16B, SEC22B, SEC22C, SEC23IP, SEC24B, SEC24C, SEC31A, SEC61A1, SEC61B, SEC61G, SEC62, SEC63, SECISBP2, SECISBP2L,
SEH1L, SEL1L, SELENOF, SELENOH, SELENOI, SELENOK, SELENOM, SELENOW, SEMA3A, SEMA3C, SEMA4C, SEMA5A, SEMA6A, SENP1, SENP5, SENP8, SEPHS1, SEPTIN1, SEPTIN10, SEPTIN11, SEPTIN2, SEPTIN6, SEPTIN7, SEPTIN9, SERF2,
SERINC1, SERINC4, SERP1, SERPINB13, SERPINB5, SERPINB8, SERPINE2, SERPINF1, SERPING1, SERPINH1, SERTAD2, SERTAD3, SESN1, SESN2, SESN3, SESTD1, SET, SETBP1, SETD1A, SETD2, SETD4, SETD5, SETD7, SETD9, SETDB1,
SETDB2, SETMAR, SEZ6, SF1, SF3A2, SF3A3, SF3B2, SF3B4, SF3B6, SFPQ, SFR1, SFT2D2, SFT2D3, SFXN5, SGCB, SGCE, SGF29, SGIP1, SGMS1, SGO2, SGPP2, SGSM2, SGSM3, SGTB, SH2B1,
SH2D4B, SH2D6, SH3BGRL2, SH3BGRL3, SH3BP1, SH3BP2, SH3BP4, SH3BP5, SH3BP5L, SH3D19, SH3GL1, SH3GLB2, SH3KBP1, SH3PXD2B, SH3RF1, SH3TC2, SHARPIN, SHC1, SHC2, SHD, SHF, SHISA5, SHLD3, SHMT2, SHOC1,
SHOC2, SHPK, SHROOM2, SHROOM3, SIAH1, SIAH2, SIDT2, SIGLEC15, SIGMAR1, SIK3, SIL1, SINHCAF, SIPA1L1, SIPA1L3, SIRAL1, SIRAL2, SIRPA, SIRT1, SIRT2, SIRT3, SIRT4, SIRT6, SKA2, SKAP2, SKIC2,
SKIC3, SKIC8, SKIDA1, SKIL, SKP1, SKP2, SLAIN2, SLC10A3, SLC10A7, SLC11A2, SLC12A2, SLC12A5, SLC12A6, SLC13A3, SLC14A2, SLC15A3, SLC15A4, SLC16A1, SLC16A14, SLC16A2, SLC16A7, SLC1A3, SLC1A5, SLC20A2, SLC22A2,
SLC22A5, SLC24A1, SLC25A11, SLC25A12, SLC25A15, SLC25A16, SLC25A19, SLC25A22, SLC25A23, SLC25A25, SLC25A29, SLC25A32, SLC25A36, SLC25A4, SLC25A40, SLC25A42, SLC25A44, SLC25A45, SLC25A46, SLC25A51, SLC25A53, SLC26A2, SLC27A5, SLC29A3, SLC2A10,
SLC2A4RG, SLC2A8, SLC30A6, SLC33A1, SLC35A1, SLC35A2, SLC35A3, SLC35A5, SLC35B1, SLC35B2, SLC35B4, SLC35D1, SLC35D2, SLC35E2B, SLC35F1, SLC35F2, SLC35G1, SLC35G2, SLC35H1, SLC37A2, SLC38A1, SLC38A10, SLC38A2, SLC38A4, SLC38A6,
SLC38A7, SLC38A9, SLC39A1, SLC39A10, SLC39A11, SLC39A13, SLC39A14, SLC39A3, SLC39A6, SLC39A7, SLC39A9, SLC3A1, SLC3A2, SLC43A2, SLC44A1, SLC44A3, SLC46A3, SLC49A3, SLC49A4, SLC4A10, SLC4A1AP, SLC4A2, SLC4A4, SLC50A1, SLC5A3,
SLC5A6, SLC60A1, SLC66A1, SLC66A3, SLC67A2, SLC68A1, SLC6A6, SLC6A8, SLC7A5, SLC7A6OS, SLC7A7, SLC8A1, SLC8A2, SLC8B1, SLC9A1, SLC9A5, SLC9A6, SLC9B1, SLCO5A1, SLF2, SLFN12, SLFN5, SLIRP, SLIRP-OT1, SLMAP,
SLTM, SLU7, SLX4IP, SLX9, SMAD2, SMAD3, SMAD4, SMAD5, SMAD6, SMARCA4, SMARCAD1, SMARCAL1, SMARCB1, SMARCC1, SMARCC2, SMARCD1, SMARCD2, SMARCD3, SMARCE1, SMC2, SMC3, SMC5, SMC6, SMCHD1, SMCR8,
SMG5, SMG6, SMG8, SMG9, SMIM12, SMIM13, SMIM14, SMIM7, SMIM8, SMNDC1, SMPD1, SMPD3, SMPDL3A, SMTN, SMU1, SMUG1, SNAI2, SNAP23, SNAP47, SNAPC2, SNAPC3, SNAPC4, SNAPC5, SNAPIN, SNCA,
SNCAIP, SNIP1, SNORC, SNRNP200, SNRNP27, SNRNP35, SNRNP70, SNRPA, SNRPA1, SNRPB, SNRPB2, SNRPC, SNRPD1, SNRPD2, SNRPD3, SNRPE, SNRPF, SNRPG, SNTG1, SNU13, SNW1, SNX1, SNX11, SNX12, SNX14,
SNX15, SNX17, SNX18, SNX19, SNX21, SNX24, SNX25, SNX27, SNX3, SNX33, SNX4, SNX5, SNX7, SNX8, SNX9, SOCS1, SOCS3, SOCS4, SOD2, SOHLH2, SON, SORL1, SORT1, SOS1, SOS2,
SOWAHC, SOX11, SOX6, SOX9, SP100, SP140L, SP3, SP4, SPACA6, SPACA9, SPAG1, SPAG5, SPAG7, SPAG8, SPAG9, SPARC, SPAST, SPATA1, SPATA20, SPATA31G1, SPATA6L, SPATC1L, SPATS2, SPATS2L, SPC25,
SPCS2, SPEF2, SPEG, SPG7, SPHK2, SPIDR, SPIN1, SPIN2B, SPINK5, SPINT1, SPINT2, SPIRE1, SPIRE2, SPNS1, SPOCK2, SPON2, SPOP, SPPL2B, SPPL3, SPRED1, SPRED2, SPRING, SPRY1, SPRY2, SPRYD4,
SPRYD7, SPSB1, SPSB3, SPTBN1, SPTLC2, SQSTM1, SRA1, SRCAP, SREBF2, SREK1, SREK1IP1, SRF, SRGAP1, SRGAP2, SRGAP3, SRI, SRP14, SRP54, SRP68, SRP72, SRP9, SRPRB, SRPX, SRRD, SRRM1,
SRRM2, SRRM3, SRRM5, SRSF10, SRSF11, SRSF2, SRSF3, SRSF5, SRSF6, SRSF7, SS18L1, SS18L2, SSB, SSBP1, SSBP2, SSBP3, SSC4D, SSH1, SSH2, SSPN, SSR1, SSR2, SSR3, SSR4, SSRP1,
ST13, ST18, ST3GAL2, ST6GAL1, ST7, ST7L, ST8SIA4, STAB1, STAG1, STAG3, STAM, STAM2, STAP2, STARD10, STARD3NL, STARD9, STAT1, STAT2, STAT3, STAT6, STAU1, STAU2, STC2, STEAP2, STEEP1,
STIMATE, STIMATE-MUSTN1, STIP1, STK10, STK11IP, STK16, STK24, STK25, STK3, STK32C, STK35, STK4, STK40, STMN1, STMN3, STMP1, STN1, STOML1, STOML2, STON1, STPG1, STPG2, STRIP1, STRN, STRN4,
STT3A, STX10, STX16, STX16-NPEPL1, STX17, STX18, STX4, STX6, STXBP3, STXBP6, STYK1, SUB1, SUCLG1, SUDS3, SUGCT, SUGP1, SUGT1, SULT1C4, SULT2B1, SULT6B1, SUMO2, SUN1, SUN2, SUOX, SUPT16H,
SUPT20H, SUPT3H, SUPT4H1, SUPT5H, SUPT6H, SUPT7L, SUPV3L1, SUSD1, SUSD2, SVBP, SVEP1, SVIP, SVOP, SWI5, SWT1, SYAP1, SYDE2, SYF2, SYMPK, SYNCRIP, SYNE1, SYNE2, SYNE4, SYNGAP1, SYNGR4,
SYNRG, SYS1, SYS1-DBNDD2, SYT1, SYT11, SYT12, SYT6, SYT7, SYT8, SYTL4, SYVN1, SZRD1, SZT2, TAB1, TAB2, TAB3, TAC3, TACC1, TACC2, TACO1, TACR1, TADA1, TADA3, TAF11, TAF12,
TAF13, TAF15, TAF1A, TAF1B, TAF1D, TAF3, TAF4, TAF5L, TAF6, TAF7, TAF8, TAFA2, TAFAZZIN, TAGLN, TAGLN2, TAMALIN, TAMM41, TANC1, TANK, TAOK1, TAOK3, TAP2, TARBP1, TARBP2, TARDBP,
TARS1, TARS2, TARS3, TAS1R1, TAS2R14, TASOR, TATDN1, TATDN3, TAX1BP1, TBC1D10A, TBC1D10B, TBC1D13, TBC1D14, TBC1D15, TBC1D16, TBC1D17, TBC1D19, TBC1D2, TBC1D22A, TBC1D22B, TBC1D23, TBC1D24, TBC1D29P, TBC1D31, TBC1D4,
TBC1D8, TBC1D9, TBCB, TBCCD1, TBCE, TBCK, TBL1X, TBL1XR1, TBL3, TBP, TBPL1, TBR1, TBX3, TBX5, TBXAS1, TCAF1, TCAIM, TCEA1, TCEA2, TCEANC2, TCERG1, TCF12, TCF21, TCF25, TCF3,
TCF4, TCF7L2, TCHP, TCIRG1, TCN2, TCOF1, TCP1, TCP11L1, TCP11L2, TCTA, TCTN3, TDG, TDO2, TDP1, TDP2, TDRD7, TDRKH, TDRP, TEAD1, TEAD2, TECPR2, TEDC1, TEFM, TENT4A, TENT5B,
TEPSIN, TERF1, TERF2, TERF2IP, TES, TET1, TEX10, TEX14, TEX2, TEX22, TEX261, TEX38, TEX9, TFAP4, TFB1M, TFB2M, TFE3, TFEB, TFIP11, TFPT, TGDS, TGFB1, TGFB2, TGFBI, TGFBR2,
TGFBRAP1, TGIF1, TGIF2, TGIF2-RAB5IF, TGS1, THADA, THAP10, THAP11, THAP12, THAP2, THAP4, THAP5, THAP6, THAP8, THAP9, THBS3, THBS4, THEM4, THG1L, THOC1, THOC5, THOC7, THRAP3, THTPA, THUMPD2,
THUMPD3, THYN1, TIA1, TICAM2, TICRR, TIGD1, TIGD2, TIGD6, TIGD7, TIMM10, TIMM13, TIMM17B, TIMM21, TIMM22, TIMM29, TIMM44, TIMM50, TIMM9, TIMMDC1, TIMP2, TINF2, TIPARP, TIPIN, TJAP1, TJP1,
TJP2, TJP3, TK1, TK2, TKFC, TKT, TLCD1, TLE1, TLE3, TLE4, TLE5, TLK2, TLN1, TLN2, TM2D1, TM4SF1, TM9SF1, TM9SF3, TM9SF4, TMA16, TMA7, TMBIM1, TMBIM4, TMCC1, TMCC2,
TMCO1, TMCO4, TMCO6, TMED1, TMED10, TMED2, TMED3, TMED7, TMED9, TMEFF1, TMEM101, TMEM102, TMEM105, TMEM107, TMEM11, TMEM115, TMEM123, TMEM126B, TMEM127, TMEM131L, TMEM132A, TMEM134, TMEM138, TMEM139, TMEM143,
TMEM14B, TMEM14C, TMEM150A, TMEM154, TMEM160, TMEM161A, TMEM167A, TMEM167B, TMEM17, TMEM183A, TMEM184A, TMEM187, TMEM200C, TMEM203, TMEM205, TMEM208, TMEM210, TMEM214, TMEM217, TMEM218, TMEM220, TMEM222, TMEM223, TMEM230, TMEM232,
TMEM234, TMEM237, TMEM242, TMEM243, TMEM245, TMEM25, TMEM250, TMEM254, TMEM258, TMEM259, TMEM260, TMEM263, TMEM267, TMEM268, TMEM33, TMEM38A, TMEM39A, TMEM39B, TMEM41A, TMEM41B, TMEM42, TMEM43, TMEM44, TMEM47, TMEM50A,
TMEM50B, TMEM51, TMEM59, TMEM62, TMEM63A, TMEM68, TMEM69, TMEM70, TMEM79, TMEM87A, TMEM9, TMEM91, TMEM94, TMEM95, TMEM97, TMEM98, TMEM9B, TMOD1, TMPO, TMSB10, TMSB4X, TMT1B, TMTC3, TMUB2, TMX3,
TNC, TNFAIP1, TNFAIP8, TNFRSF11B, TNFRSF1A, TNFRSF21, TNFSF9, TNIP1, TNKS, TNNC2, TNNT2, TNPO1, TNPO2, TNPO3, TNRC18, TNRC6A, TNRC6C, TNS1, TOB2, TOE1, TOGARAM1, TOLLIP, TOM1L2, TOMM20L, TOMM22,
TOMM40, TOMM40L, TOMM6, TOP1MT, TOP2A, TOP3A, TOP3B, TOPORS, TOR1A, TOR1AIP1, TOR1B, TOX, TOX4, TP53, TP53BP2, TP53I11, TP53I13, TP53I3, TP53INP1, TP53INP2, TP53RK, TP73, TPBG, TPGS1, TPGS2,
TPH2, TPK1, TPM1, TPM3, TPP2, TPR, TPRG1L, TPRKB, TPRN, TPST1, TPT1, TRA2A, TRA2B, TRABD, TRABD2B, TRADD, TRAF3, TRAF3IP2, TRAF4, TRAF6, TRAF7, TRAFD1, TRAIP, TRAM1, TRAPPC13,
TRAPPC14, TRAPPC2, TRAPPC2B, TRAPPC4, TRAPPC6A, TRAPPC6B, TRAPPC9, TRARG1, TRAV13-2, TRDMT1, TREX1, TRIAP1, TRIB1, TRIB2, TRIM11, TRIM13, TRIM23, TRIM24, TRIM26, TRIM27, TRIM34, TRIM36, TRIM39, TRIM41, TRIM45,
TRIM46, TRIM52, TRIM59, TRIM62, TRIM69, TRIM8, TRIO, TRIOBP, TRIP10, TRIP11, TRIP12, TRIP4, TRIR, TRMO, TRMT1, TRMT10A, TRMT10C, TRMT112, TRMT13, TRMT1L, TRMT2A, TRMT44, TRMT5, TRMT61A, TRMU,
TRNAU1AP, TRNT1, TRPC4AP, TRPM7, TRPS1, TRPV2, TRUB2, TSACC, TSC1, TSC2, TSC22D2, TSC22D3, TSEN15, TSFM, TSG101, TSGA10, TSHR, TSHZ3, TSKU, TSLIG1, TSLIG2, TSLIG3B, TSN, TSNAX, TSNAX-DISC1,
TSNAXIP1, TSPAN1, TSPAN10, TSPAN11, TSPAN12, TSPAN13, TSPAN17, TSPAN19, TSPAN3, TSPAN5, TSPYL4, TSR1, TSR2, TSSC4, TSSK3, TSTD2, TSTD3P, TTC12, TTC14, TTC17, TTC19, TTC21A, TTC21B, TTC23, TTC23L,
TTC28, TTC3, TTC31, TTC33, TTC38, TTC4, TTC5, TTC7A, TTC8, TTC9C, TTF1, TTF2, TTI1, TTLL11, TTLL12, TTLL13, TTLL9, TTYH3, TUBA1A, TUBA1B, TUBA1C, TUBA4A, TUBB, TUBB2A, TUBB3,
TUBB4B, TUBD1, TUBGCP3, TUBGCP4, TUFM, TULP4, TUSC2, TUT1, TUT7, TVP23B, TWNK, TXLNA, TXLNB, TXLNG, TXN2, TXNDC15, TXNDC17, TXNDC9, TXNL1, TXNL4B, TXNRD1, TXNRD2, TXNRD3, TYK2, TYSND1,
TYW2, TYW5, TZMP1, U2AF1L4, U2AF2, U2SURP, UACA, UBA1, UBA3, UBA5, UBA6, UBAC1, UBAC2, UBALD2, UBAP1, UBAP2, UBAP2L, UBASH3B, UBB, UBC, UBE2B, UBE2C, UBE2D1, UBE2D3, UBE2D4,
UBE2E1, UBE2E3, UBE2F, UBE2F-SCLY, UBE2H, UBE2I, UBE2J2, UBE2L3, UBE2L6, UBE2M, UBE2N, UBE2Q1, UBE2Q2, UBE2Q2P16, UBE2R2, UBE2S, UBE2V1, UBE2V2, UBE2Z, UBE3A, UBE3B, UBE3C, UBE4A, UBE4B, UBIAD1,
UBL7, UBOX5, UBP1, UBQLN1, UBQLN2, UBQLN4, UBR1, UBR2, UBR7, UBTD1, UBXN11, UBXN2A, UBXN2B, UBXN4, UBXN6, UBXN7, UBXN8, UCHL5, UCK2, UCKL1, UEVLD, UFC1, UFD1, UFL1, UFSP2,
UGGT1, UGT1A6, UIMC1, ULK1, ULK4, UMODL1, UMPS, UNC119, UNC119B, UNC13B, UNC45A, UNC5B, UNK, UNKL, UPF1, UPF2, UPF3B, UPK2, UPK3BL1, UQCC1, UQCC3, UQCC4, UQCC6, UQCR10, UQCRC2,
UQCRH, UQCRQ, URB1, URB2, URGCP, URM1, UROS, USB1, USE1, USF1, USF3, USHBP1, USO1, USP11, USP14, USP15, USP16, USP19, USP21, USP22, USP25, USP3, USP30, USP31, USP35,
USP36, USP39, USP40, USP45, USP46, USP48, USP49, USP54, USP7, USP8, USP9X, USPL1, UTP11, UTP18, UTP23, UTP25, UTP3, UTRN, UTS2B, UVRAG, UVSSA, UXT, VAC14, VAMP4, VAMP8,
VANGL2, VARS1, VARS2, VASH1, VASH2, VASP, VAV2, VAV3, VCP, VCPIP1, VCPKMT, VDAC1, VDAC2, VEGFA, VEGFC, VEZF1, VEZT, VGLL4, VHL, VIPAS39, VIRMA, VKORC1, VMA21, VMA22, VMAC,
VMP1, VPS13B, VPS13C, VPS13D, VPS25, VPS26C, VPS28, VPS29, VPS33A, VPS35L, VPS36, VPS37A, VPS37B, VPS37C, VPS37D, VPS45, VPS4A, VPS4B, VPS50, VPS51, VPS52, VPS53, VPS54, VPS72, VPS9D1,
VSIG10, VSNL1, VTA1, VTI1A, VWA7, VWA8, VWCE, VWDE, WAC, WARS1, WARS2, WASF1, WASF2, WASHC3, WASHC4, WASHC5, WBP1, WBP2, WBP4, WDFY1, WDFY2, WDHD1, WDPCP, WDR11, WDR12,
WDR13, WDR24, WDR25, WDR26, WDR27, WDR31, WDR33, WDR36, WDR37, WDR4, WDR43, WDR45, WDR45B, WDR46, WDR48, WDR5, WDR5B, WDR6, WDR62, WDR7, WDR70, WDR74, WDR75, WDR77, WDR81,
WDR82, WDR83, WDR83OS, WDR89, WDR90, WDSUB1, WDTC1, WEE1, WFDC3, WHR1, WIPF2, WIPI1, WIZ, WLS, WNK3, WNT2B, WNT5B, WRAP53, WRNIP1, WSB1, WTAP, WWTR1, XAB2, XBP1, XDH,
XPC, XPNPEP3, XPO1, XPO4, XPO6, XRCC3, XRCC4, XRCC5, XRCC6, XRN1, XRRA1, XTBD1, XXYLT1, YAE1, YAF2, YAP1, YARS1, YARS2, YBEY, YBX1, YDJC, YIF1A, YIF1B, YIPF1, YIPF2,
YIPF3, YIPF7, YJU2, YJU2B, YKT6, YLPM1, YME1L1, YPEL1, YPEL3, YRDC, YTHDC1, YTHDC2, YTHDF2, YWHAE, YWHAG, YWHAH, YWHAQ, YWHAZ, YY1AP1, ZBED1, ZBED11, ZBED5, ZBED6, ZBED8, ZBED8L,
ZBTB1, ZBTB10, ZBTB14, ZBTB17, ZBTB18, ZBTB20, ZBTB22, ZBTB24, ZBTB25, ZBTB26, ZBTB3, ZBTB35, ZBTB37, ZBTB38, ZBTB39, ZBTB4, ZBTB40, ZBTB44, ZBTB45, ZBTB5, ZBTB6, ZC2HC1C, ZC3H10, ZC3H11A, ZC3H12A,
ZC3H12C, ZC3H14, ZC3H15, ZC3H18, ZC3H4, ZC3H6, ZC3H7A, ZC3H7B, ZC3HC1, ZCCHC18, ZCCHC2, ZCCHC24, ZCCHC4, ZCCHC7, ZCCHC8, ZCRB1, ZCWPW1, ZDHHC1, ZDHHC14, ZDHHC16, ZDHHC17, ZDHHC18, ZDHHC2, ZDHHC22, ZDHHC5,
ZDHHC6, ZDHHC8, ZEB1, ZER1, ZFAND3, ZFAND4, ZFAND5, ZFAND6, ZFAT, ZFC3H1, ZFHX2, ZFP1, ZFP30, ZFP36, ZFP36L1, ZFP37, ZFP62, ZFP69, ZFP69B, ZFP90, ZFP91, ZFP91-CNTF, ZFTRAF1, ZFY, ZFYVE1,
ZFYVE19, ZFYVE21, ZFYVE26, ZFYVE27, ZFYVE28, ZFYVE9, ZGPAT, ZGRF1, ZHX1, ZHX1-C8orf76, ZHX2, ZIC4, ZKSCAN1, ZKSCAN2, ZKSCAN3, ZKSCAN5, ZKSCAN7, ZKSCAN8, ZMAT2, ZMAT5, ZMIZ2, ZMPSTE24, ZMYM3, ZMYM4, ZMYM5,
ZMYND11, ZMYND12, ZMYND8, ZNF10, ZNF100, ZNF101, ZNF106, ZNF107, ZNF112, ZNF117, ZNF12, ZNF121, ZNF133, ZNF135, ZNF138, ZNF140, ZNF142, ZNF143, ZNF146, ZNF148, ZNF16, ZNF160, ZNF165, ZNF169, ZNF175,
ZNF180, ZNF181, ZNF184, ZNF185, ZNF189, ZNF19, ZNF195, ZNF197, ZNF202, ZNF205, ZNF207, ZNF212, ZNF213, ZNF217, ZNF219, ZNF22, ZNF221, ZNF222, ZNF223, ZNF224, ZNF225, ZNF227, ZNF23, ZNF230, ZNF232,
ZNF234, ZNF235, ZNF236, ZNF24, ZNF248, ZNF250, ZNF251, ZNF253, ZNF254, ZNF26, ZNF260, ZNF274, ZNF276, ZNF277, ZNF280C, ZNF280D, ZNF282, ZNF283, ZNF284, ZNF286A, ZNF292, ZNF3, ZNF300, ZNF302, ZNF304,
ZNF317, ZNF318, ZNF32, ZNF329, ZNF333, ZNF334, ZNF335, ZNF33B, ZNF343, ZNF346, ZNF35, ZNF354C, ZNF358, ZNF362, ZNF383, ZNF384, ZNF395, ZNF397, ZNF398, ZNF407, ZNF408, ZNF41, ZNF420, ZNF425, ZNF426,
ZNF430, ZNF431, ZNF432, ZNF436, ZNF438, ZNF439, ZNF442, ZNF444, ZNF45, ZNF451, ZNF460, ZNF461, ZNF462, ZNF48, ZNF480, ZNF484, ZNF490, ZNF491, ZNF496, ZNF501, ZNF503, ZNF512, ZNF513, ZNF516, ZNF517,
ZNF518A, ZNF521, ZNF524, ZNF526, ZNF527, ZNF528, ZNF529, ZNF532, ZNF544, ZNF546, ZNF550, ZNF552, ZNF554, ZNF561, ZNF562, ZNF565, ZNF569, ZNF57, ZNF570, ZNF572, ZNF574, ZNF576, ZNF579, ZNF580, ZNF581,
ZNF582, ZNF583, ZNF585B, ZNF586, ZNF594, ZNF596, ZNF597, ZNF598, ZNF599, ZNF606, ZNF608, ZNF609, ZNF610, ZNF613, ZNF614, ZNF615, ZNF616, ZNF618, ZNF619, ZNF621, ZNF623, ZNF627, ZNF629, ZNF638, ZNF644,
ZNF646, ZNF652, ZNF653, ZNF658, ZNF668, ZNF669, ZNF678, ZNF680, ZNF684, ZNF687, ZNF688, ZNF689, ZNF692, ZNF696, ZNF697, ZNF699, ZNF7, ZNF70, ZNF701, ZNF704, ZNF706, ZNF707, ZNF708, ZNF71, ZNF710,
ZNF711, ZNF717, ZNF721, ZNF736, ZNF738, ZNF74, ZNF747, ZNF76, ZNF764, ZNF766, ZNF768, ZNF77, ZNF770, ZNF774, ZNF775, ZNF780A, ZNF780B, ZNF782, ZNF783, ZNF786, ZNF787, ZNF789, ZNF79, ZNF790, ZNF791,
ZNF793, ZNF799, ZNF8, ZNF800, ZNF813, ZNF821, ZNF827, ZNF830, ZNF837, ZNF839, ZNF84, ZNF846, ZNF852, ZNF860, ZNF880, ZNF91, ZNF92, ZNFX1, ZNHIT2, ZNHIT3, ZNHIT6, ZNRD2, ZPR1, ZRANB2, ZRANB3,
ZSCAN12, ZSCAN16, ZSCAN2, ZSCAN20, ZSCAN21, ZSCAN22, ZSCAN23, ZSCAN25, ZSCAN26, ZSCAN29, ZSCAN30, ZSCAN31, ZSCAN5A, ZSCAN9, ZSWIM3, ZSWIM4, ZSWIM7, ZSWIM8, ZYG11B, ZZEF1, ZZZ3
